DIPK2B (Homo sapiens): relations recorded in MSigDB transcription factor motif sets

DIPK2B has its expression controlled by FOXA1; GATA1; HNF4A; RFX1; STAT3; STAT6; TCF3.